Organism: Mus musculus
Source: Alliance of Genome Resources curated wild-type expression
Aspect: anatomical structure

Genes expressed here (2):
- Csf1r (colony stimulating factor 1 receptor): (TS23, RNA in situ)
- Lilrb4a (leukocyte immunoglobulin-like receptor, subfamily B, member 4A): (TS28, RNA in situ); (TS23, RNA in situ)

Structure: resident macrophage of the cortex
Identifier: EMAPA:31296
Parent terms: part of renal cortical interstitium
